Organism: Mus musculus
Source: miEAA, GO Annotations indirect mature

microRNAs (28):
- mmu-miR-17-5p
- mmu-miR-206-3p
- mmu-miR-466e-5p
- mmu-miR-129-5p
- mmu-miR-466j
- mmu-miR-133b-3p
- mmu-miR-546
- mmu-miR-486a-5p
- mmu-miR-1264-5p
- mmu-miR-669m-5p
- mmu-miR-1199-5p
- mmu-miR-1a-3p
- mmu-miR-665-3p
- mmu-miR-106b-5p
- mmu-miR-466m-5p
- mmu-miR-20a-5p
- mmu-miR-466a-5p
- mmu-miR-466h-5p
- mmu-miR-466q
- mmu-miR-466n-5p
- mmu-miR-804
- mmu-miR-1195
- mmu-miR-5135
- mmu-miR-133a-3p
- mmu-miR-1187
- mmu-miR-382-5p
- mmu-miR-466p-5p
- mmu-miR-3089-5p

microRNA set: regulation of cell fate commitment (GO:0010453)
